Organism: Sus scrofa
Source: Gene Ontology annotations
Aspect: cellular component
Evidence codes: IBA biological aspect of ancestor; IEA electronic annotation

Genes annotated directly (2):
- IGHM: part of, IEA
- JCHAIN (joining chain of multimeric IgA and IgM): part of, IBA; IEA

GO term: pentameric IgM immunoglobulin complex
A circulating form of IgM consisting of a pentamer of IgM core units with a single J chain polypeptide.
Identifier: GO:0071756
Synonyms: pentameric IgM antibody
Parent terms: is a IgM immunoglobulin complex, circulating
